short-rib thoracic dysplasia 9 with or without polydactyly
Xenopus tropicalis, Alliance of Genome Resources disease annotations

An asphyxiating thoracic dystrophy that has material basis in homozygous or compound heterozygous mutation in the IFT140 gene on chromosome 16p13.

Identifier: DOID:0110097
Synonyms: conorenal dysplasia; conorenal syndrome; Mainzer-Saldino chondrodysplasia; Mainzer-Saldino disease; Mainzer-Saldino syndrome; MZSDS
Parent terms: is a asphyxiating thoracic dystrophy; is a autosomal recessive disease; is a cerebellar ataxia; is a retinitis pigmentosa
Evidence codes: IEA electronic annotation

Associated genes (1):
- ift140 (intraflagellar transport 140): implicated via orthology, IEA based on IFT140 (Hsa); IEA based on Ift140 (Mmu)
